Organism: Rattus norvegicus
Source: Gene Ontology annotations
Aspect: biological process
Evidence codes: IEA electronic annotation; ISO sequence orthology

Genes annotated directly (1):
- Rbm46 (RNA binding motif protein 46): involved in, IEA; ISO

Further genes annotated to more specific terms (3):
Meioc, Ovol1, Ythdc2

GO term: cell cycle switching, mitotic to meiotic cell cycle
The process in which a cell switches cell cycle mode from mitotic to meiotic division.
Identifier: GO:0051728
Synonyms: conversion to meiotic cell cycle; entry into meiotic cell cycle; initiation of meiotic cell cycle
Parent terms: is a negative regulation of mitotic cell cycle; is a positive regulation of meiotic cell cycle; is a cell cycle switching
Child terms with annotated genes: germline cell cycle switching, mitotic to meiotic cell cycle (3)
